# autosomal dominant polycystic kidney disease

Organism: Caenorhabditis elegans
Source: Alliance of Genome Resources disease annotations
Evidence codes: IEA electronic annotation; IMP mutant phenotype

A polycystic kidney disease characterized by the presence of multiple cysts located in the kidney resulting from ciliopathy that disrupts the function of primary cilium, inherited in an autosomal dominant fashion.

Associated genes (26):
- bcc-1 (SAM domain-containing protein): implicated via orthology, IEA based on Bicc1 (Mmu), bicc2 (Dre)
- che-11 (WD_REPEATS_REGION domain-containing protein): implicated via orthology, IEA based on IFT140 (Hsa)
- cki-2 (Cyclin-dependent kinase inhibitor domain-containing protein): marker via orthology, IEA based on CDKN1A (Hsa)
- ensh-1 (Fibrinogen C-terminal domain-containing protein): marker via orthology, IEA based on Angpt2 (Rno)
- F56C11.3 (Sulfhydryl oxidase): implicated via orthology, IEA based on ERV1 (Sce)
- fln-1 (Calponin-homology (CH) domain-containing protein;FiLamiN (actin binding protein) homolog): implicated via orthology, IEA based on flncb (Dre)
- K03B8.6 (uncharacterized protein): marker via orthology, IEA based on MMP9 (Hsa)
- klp-6 (Kinesin-like protein): implicated, IMP (sy511) PMID:15753033
- let-363 (Target of rapamycin homolog): implicated via orthology, IEA based on MTOR (Hsa)
- lov-1 (Location of vulva defective 1): implicated, IMP (sy552) PMID:10517638; IMP (sy582) PMID:10517638; IMP (sy552) PMID:11553327; 1 more
- lrp-1 (Low-density lipoprotein receptor-related protein): marker via orthology, IEA based on Lrp2 (Rno)
- osm-5 (Intraflagellar transport protein 88 homolog): implicated, IMP (mn397) PMID:11301258; IMP PMID:11290289
- pat-2 (Integrin alpha pat-2): marker via orthology, IEA based on ITGA8 (Hsa)
- pkd-2 (Polycystin-2): implicated via orthology, IEA based on PKD2 (Hsa); IEA based on PKD2 (Hsa), Pkd2 (Dme), Pkd2 (Mmu), pkd2 (Dre) | implicated, IMP PMID:10517638; IMP (sy606) PMID:11553327
- R04A9.7 (Non-specific serine/threonine protein kinase): marker via orthology, IEA based on Rps6kb1 (Rno)
- rsks-1 (Ribosomal protein S6 kinase beta): marker via orthology, IEA based on Rps6kb1 (Rno)
- srp-2 (Serpin domain-containing protein): marker via orthology, IEA based on SERPING1 (Hsa)
- srp-6 (Serpin domain-containing protein): marker via orthology, IEA based on SERPING1 (Hsa)
- srp-7 (Serpin domain-containing protein): marker via orthology, IEA based on SERPING1 (Hsa)
- srp-8 (Serpin domain-containing protein): marker via orthology, IEA based on SERPING1 (Hsa)
- sta-1 (Signal transducer and activator of transcription 1): marker via orthology, IEA based on STAT6 (Hsa)
- T24D5.4 (non-specific serine/threonine protein kinase): implicated via orthology, IEA based on lats1 (Dre)
- unc-30 (Homeobox domain-containing protein;Homeobox protein unc-30): marker via orthology, IEA based on Pitx2 (Rno)
- wts-1 (Serine/threonine-protein kinase WARTS homolog): implicated via orthology, IEA based on lats1 (Dre)
- ZK563.2 (Sodium-dependent phosphate transport protein 2B): marker via orthology, IEA based on Slc34a1 (Rno)
- zmp-5 (Peptidase metallopeptidase domain-containing protein): marker via orthology, IEA based on MMP1 (Hsa)

Further genes annotated to more specific terms (5):
aagr-3, aagr-4, algn-5, dnj-20, nekl-1

Identifier: DOID:898
Synonyms: ADPKD; adult polycystic kidney disease; congenital biliary ectasias
Parent terms: is a autosomal dominant disease; is a polycystic kidney disease
Child terms with annotated genes: polycystic kidney disease 8 (1); polycystic kidney disease 6 (1); polycystic kidney disease 7 (1); polycystic kidney disease 2 (1); polycystic kidney disease 3 (2)
